circadian rhythm
Macaca mulatta, Gene Ontology annotations

Any biological process in an organism that recurs with a regularity of approximately 24 hours.

Identifier: GO:0007623
Synonyms: circadian process
Parent terms: is a rhythmic process
Child terms with annotated genes: circadian regulation of gene expression (49); circadian behavior (15); circadian temperature homeostasis (3); circadian regulation of translation (1)
Aspect: biological process
Evidence codes: IBA biological aspect of ancestor; IEA electronic annotation; ISS sequence or structural similarity

Genes annotated directly (2):
- AANAT (aralkylamine N-acetyltransferase): involved in, IEA; IBA; ISS
- NFIL3 (nuclear factor, interleukin 3 regulated): involved in, IBA; IEA

Genes annotated directly: involved in, IEA (40):
A0A1D5QE29, ATF4, ATF5, BDNF, BHLHE41, CREB1, EP300, GSK3B, HDAC1, HTR7, ID1, ID2, ID3, IGF1, IMPDH2, KLF10, KLF9, LGR4, MTTP, NAMPT, NCOA2, NGFR, NOCT, NOS2, NR0B2,
NRIP1, NTRK1, NTRK2, PER1, PROX1, SCN10A, SCN11A, SCN9A, SIRT1, SREBF1, SUV39H1, THRAP3, TIMELESS, TOP1, TP53

Genes annotated directly: involved in, IBA (4):
A0A5F8ALM3, BMAL1, PROKR1, PROKR2

Further genes annotated to more specific terms (44):
BHLHE40, BLOC1S6, BMAL2, BTBD9, C2H3orf70, CAVIN3, CIART, CLOCK, CRY1, CRY2, CSNK1E, EGR1, GFPT1, GPR157, GPR176, HCRTR2, HDAC3, HNRNPD, HNRNPU, HUWE1, KCND2, KDM2A, KDM8, KMT2A, MC3R,
MYBBP1A, MYCBP2, NPAS2, NR1D1, NR1D2, OGT, PASD1, PER2, PER3, PML, PPARA, PPARGC1A, PPP1CA, PPP1CB, RAI1, RELB, RORA, TNFRSF11A, USP2
